mitochondrial respiratory chain complex I (GO:0005747)
Drosophila melanogaster, FlyEnrichr library GO Cellular Component 2018

Set type: genes annotated to a Gene Ontology cellular component

Genes (39):
CIA30 ND-SGDH ND-42 ND-13B ND-B15 ND-18 ND-39 ND-B14 ND-MLRQ ND-PDSW ND-B8 ND-ASHI CG40472 ND-23 ND-51L1 ND-MNLL ND-49L ND-15 ND-13A ND-24 ND-B16 ND-24L ND-B17 CG3270 ND-19
l(2)37Bb ND-51 ND-B12 ND-B18 ND-51L2 ND-49 ND-B22 ND-20 ND-30 ND-75 ND-20L ND-MWFE ND-AGGG NP15
